Set: Hematopoietic Stem Cell Blood Human
Species: Homo sapiens
Database: Enrichr library CellMarker 2024
Set type: marker genes of a cell type
Resource: http://bio-bigdata.hrbmu.edu.cn/CellMarker/

Genes (40):
- ALDH1A1 (aldehyde dehydrogenase 1 family member A1)
- AVP (arginine vasopressin)
- BMI1 (BMI1 proto-oncogene, polycomb ring finger)
- CASP3 (caspase 3)
- CD164 (CD164 molecule)
- CD244 (CD244 molecule)
- CD34 (CD34 molecule)
- CD38 (CD38 molecule)
- CD44 (CD44 molecule (IN blood group))
- CD48 (CD48 molecule)
- CD93 (CD93 molecule)
- CDCP1 (CUB domain containing protein 1)
- CLEC9A (C-type lectin domain containing 9A)
- CXCR4 (C-X-C motif chemokine receptor 4)
- ENG (endoglin)
- ESAM (endothelial cell adhesion molecule)
- FLT3 (fms related receptor tyrosine kinase 3)
- GATA2 (GATA binding protein 2)
- GFI1 (growth factor independent 1 transcriptional repressor)
- HMGA2 (high mobility group AT-hook 2)
- ITGA2B (integrin subunit alpha 2b)
- ITGA3 (integrin subunit alpha 3)
- ITGA6 (integrin subunit alpha 6)
- KDR (kinase insert domain receptor)
- KIT (KIT proto-oncogene, receptor tyrosine kinase)
- LMO2 (LIM domain only 2)
- MCL1 (MCL1 apoptosis regulator, BCL2 family member)
- MECOM (MDS1 and EVI1 complex locus)
- MLLT3 (MLLT3 super elongation complex subunit)
- MSI2 (musashi RNA binding protein 2)
- MYB (MYB proto-oncogene, transcription factor)
- PROCR (protein C receptor)
- PROM1 (prominin 1)
- PTEN (phosphatase and tensin homolog)
- PTPRC (protein tyrosine phosphatase receptor type C)
- SLAMF1 (signaling lymphocytic activation molecule family member 1)
- SPI1 (Spi-1 proto-oncogene)
- THY1 (Thy-1 cell surface antigen)
- VCAM1 (vascular cell adhesion molecule 1)
- ZBTB16 (zinc finger and BTB domain containing 16)
